mitochondrial protein quality control
Sus scrofa, Gene Ontology annotations

The chemical reactions and pathways resulting in the breakdown of misfolded proteins in the mitochondrion, which are targeted for degradation.

Identifier: GO:0141164
Parent terms: is a protein quality control for misfolded or incompletely synthesized proteins
Aspect: biological process
Evidence codes: IEA electronic annotation

Genes annotated directly (3):
- AFG3L2 (AFG3 like matrix AAA peptidase subunit 2): involved in, IEA
- OXA1L (OXA1L mitochondrial inner membrane protein): involved in, IEA
- TMEM126A (transmembrane protein 126A): involved in, IEA
